Relations of Homo sapiens PDE3A in curated interaction databases, through Pathway Commons

PDE3A interacts with ABHD15 (BioGRID) [PMID 33961781]; AIP (BioGRID) [PMID 33961781]; AKT1 (BioGRID) [PMID 17124499]; ARFGEF1 (IntAct/DIP) [PMID 19332778]; ARFGEF2 (IntAct/DIP) [PMID 19332778]; ARL10 (BioGRID) [PMID 33961781]; ATF6 (BioGRID) [PMID 33961781]; ATP6V1B2 (BioGRID) [PMID 22863883]; B3GNT2 (BioGRID) [PMID 33961781]; BTRC (BioGRID) [PMID 33961781]; C1orf43 (BioGRID) [PMID 33961781]; CALCOCO2 (BioGRID) [PMID 33545068]; CAV1 (BioGRID) [PMID 33961781]; CAV2 (BioGRID) [PMID 33961781]; CCDC136 (BioGRID) [PMID 33961781]; CCDC88A (IntAct/BioGRID) [PMID 26496610]; CDC42 (BioGRID) [PMID 31871319]; CSDE1 (BioGRID) [PMID 22863883]; DNAJC18 (BioGRID) [PMID 33961781]; DOLK (BioGRID) [PMID 33961781]; DPYSL2 (BioGRID) [PMID 22863883]; EMD (BioGRID) [PMID 33961781]; FBXO11 (BioGRID) [PMID 33961781]; FBXO7 (IntAct/BioGRID) [PMID 26496610]; FSCN1 (BioGRID) [PMID 31298480].
PDE3A interacts with GANAB (BioGRID) [PMID 22863883]; GMPPB (BioGRID) [PMID 22863883]; GOSR1 (BioGRID) [PMID 33961781]; HSPA5 (IntAct/BioGRID) [PMID 26496610]; HSPB1 (BioGRID) [PMID 30669930]; JPH1 (BioGRID) [PMID 33961781]; JUP (BioGRID) [PMID 22863883]; KIF11 (IntAct/BioGRID) [PMID 26496610]; LEMD2 (BioGRID) [PMID 33961781]; LMBR1 (BioGRID) [PMID 33961781]; LRIG3 (BioGRID) [PMID 33961781]; MFSD8 (BioGRID) [PMID 33961781]; MMS19 (BioGRID) [PMID 22863883]; MOB3C (BioGRID) [PMID 37536630]; MSH2 (BioGRID) [PMID 22863883]; MTFR1L (BioGRID) [PMID 33961781]; PDE3B (BioGRID) [PMID 33961781]; PNPLA6 (BioGRID) [PMID 33961781]; PPP1R15B (BioGRID) [PMID 33961781]; PRKACA (BioGRID) [PMID 17124499]; PRKAR1A (IntAct/DIP) [PMID 19332778]; RAC2 (BioGRID) [PMID 31871319]; RANBP6 (BioGRID) [PMID 22863883]; REEP4 (BioGRID) [PMID 33961781]; RHBDD1 (BioGRID) [PMID 31177093].
PDE3A interacts with RHOA (BioGRID) [PMID 31871319]; RHOG (BioGRID) [PMID 31871319]; RMND1 (BioGRID) [PMID 33961781]; RND2 (BioGRID) [PMID 31871319]; SARAF (BioGRID) [PMID 33961781]; SLC30A7 (BioGRID) [PMID 33961781]; SNAP47 (BioGRID) [PMID 33961781]; SUN1 (BioGRID) [PMID 33961781]; SUN2 (BioGRID) [PMID 33961781]; TAOK2 (BioGRID) [PMID 33961781]; TAX1BP1 (BioGRID) [PMID 33545068]; TMEM11 (BioGRID) [PMID 33961781]; TMEM131L (BioGRID) [PMID 33961781]; TOR1AIP1 (BioGRID) [PMID 33961781]; TRIM13 (BioGRID) [PMID 33961781]; TRIM25 (BioGRID) [PMID 29117863]; TRMT1 (BioGRID) [PMID 22863883]; TUBA1C (IntAct/BioGRID) [PMID 26496610]; UBE4B (BioGRID) [PMID 22863883]; USP7 (BioGRID) [PMID 36243803]; VIRMA (BioGRID) [PMID 29507755]; WDR62 (IntAct/BioGRID) [PMID 26496610]; XIRP2 (BioGRID) [PMID 33961781]; YWHAQ (BioGRID) [PMID 15161933, 23444366]; YWHAZ (IntAct) [PMID 15161933].
PDE3A interacts with ZIC2 (BioGRID) [PMID 33961781].